# FOXC1 (forkhead box C1)

Organism: Homo sapiens
Source: ChEA3, ARCHS4 co-expression library
Content: the 300 genes whose expression follows the factor's most closely across public RNA-seq samples

Co-expressed genes (300):
ZNF703, ZNF503, HOXD13, IRS4, KLHL15, AQP5, PRR27, MAZ, ZNF768, CSNK1E, AMOT, HOXD10, HOXA11, CDT1, HOXC4, BCOR, HOXA5, ZNF598, MTA1, BRD2, RNF40, HOXD11, IRF2BP1, HNRNPL, SPEN,
CDC42EP1, TICRR, ADAMTS1, SETD1A, HASPIN, KDM5C, TOMM20, FBXL19, SRCAP, HNRNPUL1, HOXA10, FOXD1, PRRC2A, HOXB6, CDC25A, ATF4, MNX1, CDKN2A, UBE2M, HES4, EEF2, H2AX, HOXC11, ZNF629, SMC1A,
FBRSL1, ZNF282, HMX1, CDK16, PKN3, MYBBP1A, TBX18, PTPRU, HOXB9, HOXA13, LMNB2, GTF3C1, SAMD11, JAG2, SERBP1, RPS2, DUS1L, CHERP, IRAK1, URB2, U2AF2, UBE2S, DVL1, RAC3, HOXD9,
HCFC1, PRPF8, SSRP1, EIF4G1, SKI, ICMT, SF3A2, RRP1B, SCRIB, RPS4X, TFAP2A, PIP5K1A, SENP3, CARM1, ZNF777, SMAD6, H1-10, MDC1, EXO1, HNRNPAB, ATAD3A, TAOK2, HDGF, RAI1, DAZAP1,
LRRC59, GTF3C4, SIX1, KCTD15, HOXC13, SCAF1, LRP3, MBD3, SP1, PARP1, SLC7A1, ALYREF, ZNF711, KHSRP, TRIM28, GOLGA2P7, HNRNPU, HOXA9, DHFR, NRARP, ZNF664, SCML1, PES1, ACTN4, TBX1,
AKT1S1, UBA2, ZNF512B, INCENP, DDX11, NUFIP2, SFRP1, ERF, KPNB1, PRRC2B, STRN4, EPHB4, ENTREP3, HUWE1, NR2F2, NUP153, E2F1, ILF3, NT5DC2, SF3A1, KIF7, HOXC6, SMG5, MICALL1, HEY1,
SLC25A10, HOXA6, WIZ, RANGAP1, CLUH, SIX2, ANKRD52, RHOB, TRRAP, GCN1, IQGAP3, SH3GL1, SLC2A4RG, GIPC1, DSP, UBQLN4, FKBP10, YBX3, TCOF1, PTK7, SF3B3, PRPF19, JUN, POLE, ENTR1,
NET1, UBALD1, MEPCE, RPL4, SYDE1, RECQL4, SLC1A5, GANAB, UPF1, EIF5A, FOXF2, NUP205, NACC1, DDX54, PRR12, UBE3C, CAD, RCC1, B4GALT2, PLS3, FKBP4, ISL2, RNF187, SAMD4B, POM121,
RAD23B, NSD1, INTS1, ATN1, RPS2P5, FBRS, E2F3, PGAM5, LZTS2, HOXB3, GEMIN4, SNRNP70, CNOT3, HSPA1B, SLC4A2, KMT2B, CAPN15, CENPB, ESPL1, ATP1A1, PLXNB2, FGFRL1, UBA1, PRKCSH, LRFN4,
IER5L, SFPQ, ARHGDIA, PELP1, LARP1, FOXM1, NHSL3, INPPL1, IPO7, MYBL2, SCARF2, NEURL4, NOTCH3, TTLL12, KLF5, HDLBP, RBM15B, HOXA3, NOC2L, SHB, AP3D1, KDELR1, BTBD2, CNOT12, RIPK4,
INO80E, PCBP2, YBX1, TNRC18, TMEM259, ARHGAP39, PRC1, AMOTL1, TAF15, CHAF1A, FOXK2, RPS17, NELFB, STK11, PRKDC, PAK4, VARS1, DEPDC1, GSK3A, TSSK5P, RAVER1, CBX4, DHX37, TFDP1, GAS1,
PPRC1, NID1, ZDHHC8, CEP170B, ZC3H7B, PTPRF, ZMYND19, TMEM201, SIX5, URB1, CCDC85C, GJD3, ZNF865, EMD, PPP1R10, DSG2, CCDC3, DLX4, TAF5L, CDC42BPB, MELTF, SMARCA4, RPL7L1, TONSL, BAG6
